Disease: trichorhinophalangeal syndrome type I or III
Species: Homo sapiens
Database: GenCC gene-disease validity submissions
Identifier: MONDO:0019176

Genes (1):
- TRPS1 (transcriptional repressor GATA binding 1): supportive (autosomal dominant, Orphanet)
